Organism: Mus musculus
Source: CellMarker 2.0
Tissue: Belly
Condition: Melanoma

Marker genes (5):
- Ctla4 (cytotoxic T-lymphocyte-associated protein 4): experiment (PMID 34645812)
- Havcr2 (hepatitis A virus cellular receptor 2): experiment (PMID 34645812)
- Lag3 (lymphocyte-activation gene 3): experiment (PMID 34645812)
- Pdcd1 (programmed cell death 1): experiment (PMID 34645812)
- Tigit (T cell immunoreceptor with Ig and ITIM domains): experiment (PMID 34645812)

Cell type: Exhausted T(Tex) cell, Belly, Melanoma
Cell Ontology: CL:0011025
Papers: Therapeutic melanoma inhibition by local micelle-mediated cyclic nucleotide repression. Nature communications 2021 (PMID 34645812)
